Organism: Homo sapiens
Source: Gene Ontology annotations
Aspect: molecular function
Evidence codes: EXP inferred from experiment; IBA biological aspect of ancestor; IDA direct assay; IEA electronic annotation; IMP mutant phenotype; ISS sequence or structural similarity

Genes annotated directly (2):
- IDO1: enables, EXP PMID:18026683; IMP PMID:25310899; IBA; IEA
- IDO2: enables, IDA PMID:17671174; IBA; IEA; ISS PMID:17499941

GO term: indoleamine 2,3-dioxygenase activity
Catalysis of the reaction: D-tryptophan + O2 = N-formyl-D-kynurenine.
Identifier: GO:0033754
Parent terms: is a oxidoreductase activity, acting on single donors with incorporation of molecular oxygen, incorporation of two atoms of oxygen
